Organism: Xenopus tropicalis
Source: Alliance of Genome Resources disease annotations
Evidence codes: IEA electronic annotation

Associated genes (3):
- slc25a12 (solute carrier family 25 member 12): implicated via orthology, IEA based on AGC1 (Sce)
- slc25a13 (solute carrier family 25 member 13): implicated via orthology, IEA based on AGC1 (Sce)
- slc25a18 (solute carrier family 25 member 18): implicated via orthology, IEA based on AGC1 (Sce)

Further genes annotated to more specific terms (8):
LOC108647333 muc5ac tymp muc4.2 mtap apob muc1 fscn1

Disease: common bile duct disease
A bile duct disease that is located in the common bile duct.
Identifier: DOID:4137
Synonyms: common bile duct diseases; common bile duct disorder
Parent terms: is a bile duct disease
Child terms with annotated genes: common bile duct neoplasm (8)
